Organism: Homo sapiens
Source: Harmonizome dataset DisGeNET Gene-Disease Associations
Set type: disease
Association: gene-disease associations curated from genetic association studies
Measurement: genetic association by data aggregation from genome-wide association and other genetic association studies

Genes (20):
BTG3 VIM TP53 TNF IFNA13 BNC2 TGFB1 CSF3 BCL2 GATA3 CXCL9 STAT3 SPARC DCN CCL11 CD34 IFNA1 LMNA ACTB IFNB1

Gene set: Morphea
Link: https://www.disgenet.org/browser/0/1/0/C1527383
